Organism: Dictyostelium discoideum
Source: Gene Ontology annotations
Aspect: biological process
Evidence codes: IBA biological aspect of ancestor

Genes annotated directly (1):
- trmu (tRNA -methyltransferase): involved in, IBA

GO term: mitochondrial tRNA wobble position uridine thiolation
The process in which a uridine residue at position 34 in the anticodon of a mitochondrial tRNA is post-transcriptionally thiolated at the C2 position. This process involves transfer of a sulfur from L-cysteine to position C2 by several steps.
Identifier: GO:1990799
Parent terms: is a tRNA wobble position uridine thiolation; is a mitochondrial tRNA wobble uridine modification; is a mitochondrial tRNA thio-modification
